inflammatory bowel disease
Rattus norvegicus, Rat Genome Database disease ontology annotations

An intestinal disease characterized by inflammation located in all parts of digestive tract.

Identifier: DOID:0050589
Synonyms: inflammatory bowel diseases
Parent terms: is a gastroenteritis; is a intestinal disease
Child terms with annotated genes: colitis (291); inflammatory bowel disease 17 (1); inflammatory bowel disease 10 (1); inflammatory bowel disease 12 (1); inflammatory bowel disease 19 (1); inflammatory bowel disease 1 (4); inflammatory bowel disease 13 (1); inflammatory bowel disease 14 (1); inflammatory bowel disease 16 (1); inflammatory bowel disease 28 (1); inflammatory bowel disease 25 (2); inflammatory bowel disease 29 (1); Crohn's disease (136); Neonatal Inflammatory Skin and Bowel Disease (2); INFLAMMATORY BOWEL DISEASE, IMMUNODEFICIENCY, AND ENCEPHALOPATHY (1)
Further genes annotated only to more specific terms: 327
Evidence codes: IAGP association of genotype and phenotype; IDA direct assay; IEP expression pattern; IMP mutant phenotype; ISO sequence orthology; ISS sequence or structural similarity

Genes annotated directly (74):
- Cul2 (cullin 2): ISO from CTD PMID:21983784
- Il6 (interleukin 6): ISO from CTD
- Il23r (interleukin 23 receptor): ISO from CTD PMID:21983784
- Cdh2 (cadherin 2): ISO PMID:7502046
- Adipoq (adiponectin, C1Q and collagen domain containing): ISO PMID:18849144
- Il33 (interleukin 33): severity, ISO PMID:24491821
- Hspa5 (heat shock protein family A (Hsp70) member 5): ISO PMID:21864296
- Tpmt (thiopurine S-methyltransferase): treatment, ISO PMID:17026564
- Ptpn22 (protein tyrosine phosphatase, non-receptor type 22): ISO from CTD PMID:21983784
- Themis<m1Adej>: IAGP PMID:22275874
- Pomc (proopiomelanocortin): ISO PMID:21741932; ISO PMID:9145424
- Slc11a1 (solute carrier family 11 member 1): ISO PMID:16059695; ISO from CTD PMID:16597321; ISO PMID:21128323
- Il10 (interleukin 10): ISO from ClinVar PMID:11121048; ISO from ClinVar PMID:17576681; ISO PMID:22511846; 3 more | treatment, ISO PMID:31062617
- Irgm (immunity-related GTPase M): ISO from CTD PMID:26192919
- Cyba (cytochrome b-245 alpha chain): ISO from ClinVar PMID:25741868
- Il1rn (interleukin 1 receptor antagonist): treatment, ISO PMID:12184521
- Sfrp2 (secreted frizzled-related protein 2): ISO from CTD PMID:18716850
- Hp (haptoglobin): ISO PMID:16775491
- Nos2 (nitric oxide synthase 2): IEP PMID:21958875
- Nod2 (nucleotide-binding oligomerization domain containing 2): ISO from ClinVar PMID:11385576; ISO from CTD PMID:21983784
- Igf2 (insulin-like growth factor 2): IEP PMID:20683203 | disease progression, ISO PMID:12548059
- Itga4 (integrin subunit alpha 4): ISO from CTD PMID:28067908
- Igfbp3 (insulin-like growth factor binding protein 3): ISO PMID:15844718
- Card9 (caspase recruitment domain family, member 9): ISO from CTD PMID:21983784
- Sfrp1 (secreted frizzled-related protein 1): ISO from CTD PMID:18716850
- Mthfr (methylenetetrahydrofolate reductase): ISO PMID:17111197
- Apc (APC regulator of WNT signaling pathway): ISO from CTD PMID:18716850
- Ano6 (anoctamin 6): ISO PMID:23308121
- Ltf (lactotransferrin): ISO PMID:9791051
- Atg16l1 (autophagy related 16-like 1): ISO from CTD PMID:26192919
- Ptgs2 (prostaglandin-endoperoxide synthase 2): ISO from CTD PMID:11820457
- Itgal (integrin subunit alpha L): ISO from CTD PMID:28067908
- Tnf (tumor necrosis factor): ISO from CTD PMID:15086448; ISS from MouseDO | treatment, ISO PMID:12184521
- Tnfsf15 (TNF superfamily member 15): ISO from CTD PMID:26192919
- Alpi (alkaline phosphatase, intestinal): ISO from ClinVar PMID:25741868; ISO PMID:29567797
- Defa5 (defensin alpha 5): ISO from CTD PMID:18394979
- Adap1 (ArfGAP with dual PH domains 1): ISO from CTD PMID:37156999
- Agt (angiotensinogen): ISO PMID:20717043
- Npsr1 (neuropeptide S receptor 1): ISO PMID:17854592
- Gal3st2 (galactose-3-O-sulfotransferase 2): ISO from ClinVar PMID:25147203
- Crp (C-reactive protein): ISO PMID:22483567
- Il18rap (interleukin 18 receptor accessory protein): ISO from CTD PMID:21983784
- Vegfa (vascular endothelial growth factor A): disease progression, ISO PMID:23642997
- Icam1 (intercellular adhesion molecule 1): ISO PMID:15638228; ISO from CTD PMID:28067908
- Cnr2 (cannabinoid receptor 2): ISO from CTD PMID:30102254
- Gstt1 (glutathione S-transferase theta 1): ISO PMID:21243434
- Tgfb1 (transforming growth factor, beta 1): ISO from CTD PMID:29483653 | treatment, ISO PMID:28891831
- Muc19 (mucin 19, oligomeric): ISO from CTD PMID:21983784
- Themis (thymocyte selection associated): IAGP PMID:22275874
- Ifng (interferon gamma): treatment, ISO PMID:31062617
- Slamf8 (SLAM family member 8): ISO from CTD PMID:28067908
- Inava (innate immunity activator): ISO from CTD PMID:21983784
- B2m (beta-2 microglobulin): ISO PMID:20015205
- Ager (advanced glycosylation end product-specific receptor): ISO PMID:21939913
- Gstm1 (glutathione S-transferase mu 1): ISO PMID:21243434
- Klkb1 (kallikrein B1): IMP PMID:8625762
- Esr2 (estrogen receptor 2): IDA PMID:14500559
- Ang (angiogenin): ISO PMID:20629092
- Il19 (interleukin 19): ISO from ClinVar PMID:25741868
- Il5 (interleukin 5): susceptibility, ISO PMID:22018693
- Git2 (GIT ArfGAP 2): ISO from CTD PMID:37156999
- Itgb8 (integrin subunit beta 8): ISO from CTD PMID:28067908
- Pdgfb (platelet derived growth factor subunit B): ISO PMID:11780721
- Sema3e (semaphorin 3E): ISO from ClinVar PMID:25741868
- Plcg2 (phospholipase C, gamma 2): ISO from CTD PMID:28067908
- Rassf1 (Ras association domain family member 1): ISO from CTD PMID:24146755
- Apc2 (APC regulator of WNT signaling pathway 2): ISO from CTD PMID:18716850
- Il21r (interleukin 21 receptor): ISO PMID:19322899
- Fgf23 (fibroblast growth factor 23): disease progression, ISO PMID:22551310
- Ikbkb (inhibitor of nuclear factor kappa B kinase subunit beta): treatment, ISO PMID:22018461
- Vnn1 (vanin 1): ISO from CTD PMID:17145956
- Nox1 (NADPH oxidase 1): ISO from ClinVar PMID:28492532
- Hspa8 (heat shock protein family A (Hsp70) member 8): ISO PMID:21135124
- Hpgd (15-hydroxyprostaglandin dehydrogenase): ISO PMID:16195422

Genes annotated directly: ISS from MouseDO (10):
Muc2, Nfil3, St6galnac1, Stat3, Map3k7, Xbp1, Cd40lg, Il2, Il2ra, Runx3

Shown not to apply (1):
- Il10 : no association, ISO PMID:27468578
